microRNA set: epithelial cell-cell adhesion
Species: Homo sapiens
Database: miEAA, miRPathDB GO Biological process mature

microRNAs (1):
hsa-miR-200a-3p
